placenta necrosis
Mus musculus (genes given as human orthologs), Harmonizome dataset MGI Mouse Phenotype Associations 2023

morphological changes resulting from pathological death of placenta tissue; usually due to irreversible damage (Medical Subject Headings)

Set type: phenotype
Association: gene-phenotype associations from phenotyping studies of knockout mice
Measurement: association by various assays depending on phenotype

Genes (8):
CERT1, CFAP53, COLGALT1, FRYL, KIFBP, PSPH, RPGRIP1L, TRAF2
